Organism: Danio rerio
Source: FishEnrichr library Phenotype GeneRIF Predicted zscore
Set type: genes predicted for the term from their co-expression with genes already linked to it

Genes (83):
sulf1, col1a1a, plod1a, lamb1a, smyhc1, dzip1, cxcl18b, col4a5, angptl2b, cdon, kank2, rock2a, jam3b, hmcn2, stat6, tfap2c, myo1cb, zbtb16a, zeb2a, gnrh2, lama1, boc, vegfaa, fzd2, lrp5,
tgfb1a, greb1, fras1, col1a1b, foxc1b, il6st, nrarpb, nes, itgav, flncb, notch3, zeb1b, frem3, fbn3, ptch2, vgll4b, cdh2, mmp15b, hapln1a, col18a1a, macf1a, col12a1b, pdgfrb, mmp14b, unc45b,
frem1b, gli2b, fn1a, mdka, crispld2, spry4, hoxd4a, gli2a, itgb1a, mef2ca, gli1, gna12a, krt8, akt2, dag1, pdgfra, ntn2, cav1, net1, igf2bp1, meis1b, rpl5a, vclb, tnnt2c, mvp,
kdm6ba, fgfr2, cemip2, myh10, erbb2, lama5, col4a6, yap1

Gene list: cell migration involved in kidney development
